GO term: histone H3 reader activity
Species: Mus musculus
Database: Gene Ontology annotations
Description: A histone reader that specifically binds either to an unmodified histone H3 or a form modified by a post-translational modification on a specific residue. The most common PTMs on histones are methylation, acetylation and phosphorylation.
Identifier: GO:0140006
Parent terms: is a histone reader activity
Child terms with annotated genes: histone H3K27me3 reader activity (10); histone H3K9me2/3 reader activity (20); histone H3K4me3 reader activity (46); histone H3K36me3 reader activity (8); histone H3Q5ser reader activity (1); histone H3K14ac reader activity (4); histone H3K18cr reader activity (1); histone H3K9cr reader activity (1); histone H3K27cr reader activity (1); histone H3K18ac reader activity (2); histone H3K9ac reader activity (3); histone H3K4me1 reader activity (1); histone H3K23ac reader activity (1); histone H3K27ac reader activity (3); histone H3K56ac reader activity (1); histone H3K18ub reader activity (1); histone H3K23ub reader activity (1); histone H3K14ub reader activity (3)
Aspect: molecular function
Evidence codes: IDA direct assay; IEA electronic annotation; ISO sequence orthology; ISS sequence or structural similarity

Genes annotated directly (4):
- Fmr1 (fragile X messenger ribonucleoprotein 1): enables, ISS; ISO
- Zmynd8 (zinc finger, MYND-type containing 8): enables, IEA
- Tdrd3 (tudor domain containing 3): enables, ISS; IEA; ISO
- Uhrf1 (ubiquitin-like, containing PHD and RING finger domains, 1): enables, IDA PMID:26065575

Further genes annotated to more specific terms (89):
- Gm20815 (predicted gene, 20815)
- Chd5 (chromodomain helicase DNA binding protein 5)
- Brd4 (bromodomain containing 4)
- Cbx5 (chromobox 5)
- Gm20834 (predicted gene, 20834)
- Cbx3 (chromobox 3)
- Sgf29 (SAGA complex associated factor 29)
- Gm21310 (predicted gene, 21310)
- Chd1 (chromodomain helicase DNA binding protein 1)
- Gm21719 (predicted gene, 21719)
- Gm29049
- Taf3 (TATA-box binding protein associated factor 3)
- Tnf (tumor necrosis factor)
- Fgf2 (fibroblast growth factor 2)
- Gm20821 (predicted gene, 20821)
- Msh6 (mutS homolog 6)
- Gm21721
- Spin1 (spindlin 1)
- Cbx4 (chromobox 4)
- Taf1 (TATA-box binding protein associated factor 1)
- Phf1 (PHD finger protein 1)
- Pou5f1 (POU domain, class 5, transcription factor 1)
- Morc4 (microrchidia 4)
- Tnrc18 (trinucleotide repeat containing 18)
- Phf13 (PHD finger protein 13)
- Cbx7 (chromobox 7)
- Gm21854 (predicted gene, 21854)
- Ing1 (inhibitor of growth family, member 1)
- Phf8 (PHD finger protein 8)
- Ing4 (inhibitor of growth family, member 4)
- Cdyl (chromodomain protein, Y chromosome-like)
- Il6 (interleukin 6)
- Hltf (helicase-like transcription factor)
- Spin2e (spindlin family, member 2E)
- Rag2 (recombination activating gene 2)
- Dppa3 (developmental pluripotency-associated 3)
- Mllt3 (myeloid/lymphoid or mixed-lineage leukemia; translocated to, 3)
- Pwwp2a (PWWP domain containing 2A)
- Gm21812 (predicted gene, 21812)
- Gm20918 (predicted gene, 20918)
- Gm21118 (predicted gene, 21118)
- Zcwpw1 (zinc finger, CW type with PWWP domain 1)
- Spin2d (spindlin family, member 2D)
- Spin2c (spindlin family, member 2C)
- Chd8 (chromodomain helicase DNA binding protein 8)
- Dpf2 (double PHD fingers 2)
- Phf2 (PHD finger protein 2)
- Yeats4 (YEATS domain containing 4)
- Morc3 (microrchidia 3)
- Cbx8 (chromobox 8)
- Gm20830 (predicted gene, 20830)
- Cxxc1 (CXXC finger protein 1)
- Cbx2 (chromobox 2)
- Mphosph8 (M-phase phosphoprotein 8)
- Ssty1 (spermiogenesis specific transcript on the Y 1)
- Gm21874
- Cdyl2 (chromodomain protein, Y chromosome-like 2)
- Lrwd1 (leucine-rich repeats and WD repeat domain containing 1)
- Mtf2 (metal response element binding transcription factor 2)
- Brd3 (bromodomain containing 3)
- Cbx1 (chromobox 1)
- Setdb1 (SET domain, bifurcated 1)
- Kmt2e (lysine (K)-specific methyltransferase 2E)
- Dnmt1 (DNA methyltransferase 1)
- Gm21778 (predicted gene, 21778)
- Suz12 (SUZ12 polycomb repressive complex 2 subunit)
- Pygo1 (pygopus 1)
- Spin2g (spindlin family, member 2G)
- Wdr5 (WD repeat domain 5)
- Taf7 (TATA-box binding protein associated factor 7)
- Ing5 (inhibitor of growth family, member 5)
- Spin4 (spindlin family, member 4)
- Ing2 (inhibitor of growth family, member 2)
- Gm20873 (predicted gene, 20873)
- Spin2f (spindlin family, member 2F)
- Ing3 (inhibitor of growth family, member 3)
- Gm20825 (predicted gene, 20825)
- Suv39h2 (suppressor of variegation 3-9 2)
- Atrx (ATRX, chromatin remodeler)
- H1f2 (H1.2 linker histone, cluster member)
- Gm28171 (predicted gene 28171)
- Zmynd11 (zinc finger, MYND domain containing 11)
- Hdgfl2 (HDGF like 2)
- Phf19 (PHD finger protein 19)
- Brd7 (bromodomain containing 7)
- Gm20914 (predicted gene, 20914)
- Trim24 (tripartite motif-containing 24)
- Zcwpw2 (zinc finger, CW type with PWWP domain 2)
- Suv39h1 (suppressor of variegation 3-9 1)
